Set: MDAMB468
Species: Homo sapiens
Database: Harmonizome dataset CCLE Cell Line Gene Mutation Profiles
Set type: cell line
Association: gene-cell line associations by mutation of gene in cell line
Measurement: gene mutation by hybrid capture sequencing

Genes (88):
- CYCS (cytochrome c, somatic)
- CDKN2C (cyclin dependent kinase inhibitor 2C)
- STK31 (serine/threonine kinase 31)
- MAML3 (mastermind like transcriptional coactivator 3)
- OBSCN (obscurin, cytoskeletal calmodulin and titin-interacting RhoGEF)
- CDKL2 (cyclin dependent kinase like 2)
- NUMA1 (nuclear mitotic apparatus protein 1)
- PTEN (phosphatase and tensin homolog)
- ERBB2 (erb-b2 receptor tyrosine kinase 2)
- CEP43 (centrosomal protein 43)
- MN1 (MN1 proto-oncogene, transcriptional regulator)
- ETV1 (ETS variant transcription factor 1)
- MAP4K3 (mitogen-activated protein kinase kinase kinase kinase 3)
- FANCA (FA complementation group A)
- PRDM16 (PR/SET domain 16)
- CREB3L2 (cAMP responsive element binding protein 3 like 2)
- NEDD9 (neural precursor cell expressed, developmentally down-regulated 9)
- MATK (megakaryocyte-associated tyrosine kinase)
- TMEM123 (transmembrane protein 123)
- MAP3K4 (mitogen-activated protein kinase kinase kinase 4)
- MECOM (MDS1 and EVI1 complex locus)
- CARS1 (cysteinyl-tRNA synthetase 1)
- NF1 (neurofibromin 1)
- PAX3 (paired box 3)
- TNRC6B (trinucleotide repeat containing adaptor 6B)
- MAP3K5 (mitogen-activated protein kinase kinase kinase 5)
- TSSK6 (testis specific serine kinase 6)
- CLTCL1 (clathrin heavy chain like 1)
- CHD1 (chromodomain helicase DNA binding protein 1)
- BMP2K (BMP2 inducible kinase)
- NCAM1 (neural cell adhesion molecule 1)
- PIK3C2B (phosphatidylinositol-4-phosphate 3-kinase catalytic subunit type 2 beta)
- ITK (IL2 inducible T cell kinase)
- ADGRG4 (adhesion G protein-coupled receptor G4)
- DVL1 (dishevelled segment polarity protein 1)
- AKAP12 (A-kinase anchoring protein 12)
- EDN1 (endothelin 1)
- FANCE (FA complementation group E)
- KAT6B (lysine acetyltransferase 6B)
- ILK (integrin linked kinase)
- MYO3B (myosin IIIB)
- CSNK1G1 (casein kinase 1 gamma 1)
- JAZF1 (JAZF zinc finger 1)
- KTN1 (kinectin 1)
- GOPC (golgi associated PDZ and coiled-coil motif containing)
- MAP3K1 (mitogen-activated protein kinase kinase kinase 1)
- OMG (oligodendrocyte myelin glycoprotein)
- FOXP1 (forkhead box P1)
- RNF130 (ring finger protein 130)
- GRK1 (G protein-coupled receptor kinase 1)
- INPP4B (inositol polyphosphate-4-phosphatase type II B)
- GRIN2B (glutamate ionotropic receptor NMDA type subunit 2B)
- ZFYVE9 (zinc finger FYVE-type containing 9)
- GRIA3 (glutamate ionotropic receptor AMPA type subunit 3)
- PRKCZ (protein kinase C zeta)
- MLKL (mixed lineage kinase domain like pseudokinase)
- NOTCH4 (notch receptor 4)
- NIN (ninein)
- EEF1D (eukaryotic translation elongation factor 1 delta)
- MAP3K14 (mitogen-activated protein kinase kinase kinase 14)
- CTBP2 (C-terminal binding protein 2)
- POU5F1B (POU class 5 homeobox 1B)
- ADAM17 (ADAM metallopeptidase domain 17)
- NR1H2 (nuclear receptor subfamily 1 group H member 2)
- FLI1 (Fli-1 proto-oncogene, ETS transcription factor)
- VEGFC (vascular endothelial growth factor C)
- ADAM28 (ADAM metallopeptidase domain 28)
- AKAP9 (A-kinase anchoring protein 9)
- DDR2 (discoidin domain receptor tyrosine kinase 2)
- RECQL4 (RecQ like helicase 4)
- MELK (maternal embryonic leucine zipper kinase)
- KMT2C (lysine methyltransferase 2C)
- FLCN (folliculin)
- KLK7 (kallikrein related peptidase 7)
- PLAG1 (PLAG1 zinc finger)
- TRIM33 (tripartite motif containing 33)
- TTN (titin)
- BLM (BLM RecQ like helicase)
- PIK3C2A (phosphatidylinositol-4-phosphate 3-kinase catalytic subunit type 2 alpha)
- EPHB6 (EPH receptor B6)
- PNCK (pregnancy up-regulated nonubiquitous CaM kinase)
- RAPGEF2 (Rap guanine nucleotide exchange factor 2)
- CNTN6 (contactin 6)
- PMS1 (PMS1 homolog 1, mismatch repair system component)
- ELN (elastin)
- PRKDC (protein kinase, DNA-activated, catalytic subunit)
- BCL2L11 (BCL2 like 11)
- NCOA3 (nuclear receptor coactivator 3)
